# negative regulation of leukocyte cell-cell adhesion

Organism: Canis lupus familiaris
Source: Gene Ontology annotations
Aspect: biological process
Evidence codes: IEA electronic annotation

Any process that stops, prevents or reduces the frequency, rate or extent of leukocyte cell-cell adhesion.

Genes annotated directly: involved in, IEA (4):
ADTRP, ASS1, MIA3, WNK1

Further genes annotated to more specific terms (66):
A0A8I3RXZ7, ANXA1, ARG1, ASCL2, BMP4, BTLA, CBL, CCL21, CCL28, CD274, CD69, CD80, CD86, CEBPB, CRTAM, CSK, CTLA4, CTSG, CXCL12, DAPL1, DUSP3, FGL1, FOXJ1, FOXP3, GLI3,
GLMN, HAVCR2, HMGB1, IHH, IL2, IL4I1, IRF1, JAK3, LAG3, LAX1, LGALS3, LGALS9, LOC106559612, LOC119875990, LOC484314, LOC607055, LOXL3, PAG1, PDCD1LG2, PLA2G2D, PLA2G2F, PLA2G5, PRKAR1A, PRNP, PTPN22,
RC3H1, RC3H2, SDC4, SMAD7, SOCS5, STAT5A, TBX21, TIGIT, TIPE2, TMEM131L, TNFRSF14, TNFRSF21, VSIG4, VSIR, VTCN1, ZBTB7B

Identifier: GO:1903038
Synonyms: down regulation of leukocyte adhesion; down regulation of leukocyte cell adhesion; down regulation of leukocyte cell-cell adhesion; down-regulation of leukocyte adhesion; down-regulation of leukocyte cell adhesion; down-regulation of leukocyte cell-cell adhesion
Parent terms: is a negative regulation of cell-cell adhesion; is a regulation of leukocyte cell-cell adhesion
Regulates: negatively regulates leukocyte cell-cell adhesion
Child terms with annotated genes: negative regulation of T cell activation (63); negative regulation of leukocyte adhesion to vascular endothelial cell (3)
